Gene set: Ba2+
Species: Homo sapiens
Database: Harmonizome dataset Guide to Pharmacology Chemical Ligands of Receptors
Link: http://www.guidetopharmacology.org/GRAC/LigandDisplayForward?ligandId=2344
Set type: ligand (chemical)
Association: receptor-ligand (chemical) associations by expert curation
Measurement: association by literature curation

Genes (15):
- KCNA10 (potassium voltage-gated channel subfamily A member 10)
- KCNB1 (potassium voltage-gated channel subfamily B member 1)
- KCNH8 (potassium voltage-gated channel subfamily H member 8)
- KCNJ1 (potassium inwardly rectifying channel subfamily J member 1)
- KCNJ10 (potassium inwardly rectifying channel subfamily J member 10)
- KCNJ12 (potassium inwardly rectifying channel subfamily J member 12)
- KCNJ13 (potassium inwardly rectifying channel subfamily J member 13)
- KCNJ14 (potassium inwardly rectifying channel subfamily J member 14)
- KCNJ15 (potassium inwardly rectifying channel subfamily J member 15)
- KCNJ16 (potassium inwardly rectifying channel subfamily J member 16)
- KCNJ2 (potassium inwardly rectifying channel subfamily J member 2)
- KCNJ3 (potassium inwardly rectifying channel subfamily J member 3)
- KCNJ4 (potassium inwardly rectifying channel subfamily J member 4)
- KCNJ5 (potassium inwardly rectifying channel subfamily J member 5)
- KCNT2 (potassium sodium-activated channel subfamily T member 2)
